Organism: Mus musculus
Source: Gene Ontology annotations
Aspect: biological process
Evidence codes: IEA electronic annotation; IGI genetic interaction; IMP mutant phenotype

Genes annotated directly (11):
- Arid5b (AT-rich interaction domain 5B): acts upstream of or within, IMP (results in development of brown fat) PMID:14651970; IMP (results in development of white fat) PMID:14651970
- Arrdc3 (arrestin domain containing 3): acts upstream of or within, IMP (results in development of fat pad) PMID:21982743
- Bbs4 (Bardet-Biedl syndrome 4): acts upstream of or within, IMP PMID:16794820
- Casr (calcium-sensing receptor): involved in, IEA
- Dgat2 (diacylglycerol O-acyltransferase 2): involved in, IMP PMID:18252207
- Enpp1 (ectonucleotide pyrophosphatase/phosphodiesterase 1): involved in, IMP PMID:24770645
- Errfi1 (ERBB receptor feedback inhibitor 1): acts upstream of or within, IMP PMID:28053990
- Fosl2 (fos-like antigen 2): acts upstream of or within, IMP PMID:24464219
- Hmga2 (high mobility group AT-hook 2): acts upstream of or within, IGI with Lep (results in development of abdominal fat pad) PMID:10742101
- Tbl1xr1 (Tbl1x/y related 1): acts upstream of or within, IMP PMID:23499424
- Ubb (ubiquitin B): acts upstream of or within, IMP PMID:18299572

GO term: fat pad development
The progression of a fat pad from its initial formation to its mature structure. A fat pad is an accumulation of adipose tissue.
Identifier: GO:0060613
Parent terms: is a adipose tissue development
